Organism: Sus scrofa
Source: Gene Ontology annotations
Aspect: biological process
Evidence codes: IEA electronic annotation; ISS sequence or structural similarity

Genes annotated directly (3):
- AFG3L2 (AFG3 like matrix AAA peptidase subunit 2): involved in, IEA
- PSEN2 (presenilin 2): involved in, IEA; ISS
- SPG7 (SPG7 matrix AAA peptidase subunit, paraplegin): involved in, IEA

Further genes annotated to more specific terms (2):
MCUB, UCP2

GO term: regulation of calcium import into the mitochondrion
Any process that modulates the frequency, rate or extent of calcium import into the mitochondrion.
Identifier: GO:0110097
Parent terms: is a regulation of calcium ion transmembrane transport
Regulates: regulates calcium import into the mitochondrion
Child terms with annotated genes: negative regulation of calcium import into the mitochondrion (2)
